larval A1-7-innervating RP5 motor neuron
Drosophila melanogaster, Alliance of Genome Resources curated wild-type expression

Motor neuron that innervates the ventral oblique muscles VO1, 2, 4 and 5 and ventral longitudinal muscles VL1-4 of larval abdominal segments A1 to A7 via type Is boutons (Hoang and Chiba, 2001; Mauss et al., 2009). It exits the ventral nerve cord via the anterior root of the intersegmental nerve, fasciculating with the ISNb branch, and innervates muscles in the next posterior segment to its soma (Zarin and Labrador, 2019).

Identifier: FBbt:00002231
Synonyms: A1-7 MNSNb/d-Is; A1-7 RP5 motor neuron; A1-7 ventral motor neuron; A1-A7 ventral motor neuron; abdominal RP5 neuron
Parent terms: is a larval RP5 motor neuron; is a abdominal segment motor neuron; is a larval A1-7-innervating ISN motor neuron

Genes expressed here (3):
- exex (extra-extra): (third instar larval stage, in situ reporter) PMID:27168166; (embryonic stage 16, immunohistochemistry) PMID:12417636
- trol (terribly reduced optic lobes): (embryonic stage 16, immunohistochemistry) PMID:23028146
- tup (tailup): (embryonic stage 16, in situ reporter) PMID:12417636
